Gene set: sequence-specific DNA binding (GO:0043565)
Species: Caenorhabditis elegans
Database: WormEnrichr library GO Molecular Function AutoRIF
Set type: genes linked to the term through PubMed papers that mention both

Genes (39):
dbl-1, elt-2, lin-17, snpc-4, ceh-30, lin-11, egl-27, mab-9, alr-1, mdl-1, unc-130, elt-3, eor-1, mep-1, ceh-14, pqm-1, unc-86, trf-1, egl-5, lin-15B, ceh-37, grh-1, lin-13, lin-14, lin-39,
lin-26, elt-4, lin-12, mab-5, skn-1, rap-1, pha-4, pes-1, ins-33, blmp-1, him-17, lir-1, pop-1, lin-36
